Organism: Mus musculus
Source: Enrichr library MGI Mammalian Phenotype Level 4 2024
Set type: genes associated with a phenotype
Resource: http://www.informatics.jax.org/

Genes (120):
- Usp18 (ubiquitin specific peptidase 18)
- HLA-DMA
- G6pc2 (glucose-6-phosphatase, catalytic, 2)
- Tnfsf4 (tumor necrosis factor (ligand) superfamily, member 4)
- Irf8 (interferon regulatory factor 8)
- Irf1 (interferon regulatory factor 1)
- Usp25 (ubiquitin specific peptidase 25)
- Rasal3 (RAS protein activator like 3)
- Ptger4 (prostaglandin E receptor 4 (subtype EP4))
- Sash3 (SAM and SH3 domain containing 3)
- MIR146A
- Rcan1 (regulator of calcineurin 1)
- Pla2g4a (phospholipase A2, group IVA (cytosolic, calcium-dependent))
- Itgb2 (integrin beta 2)
- Tnfrsf1b (tumor necrosis factor receptor superfamily, member 1b)
- Ido2 (indoleamine 2,3-dioxygenase 2)
- Fyn (Fyn proto-oncogene, Src family tyrosine kinase)
- Nme1-nme2 (Nme1-Nme2 readthrough)
- Tnfrsf13c (tumor necrosis factor receptor superfamily, member 13c)
- Il6st (interleukin 6 signal transducer)
- Cacnb4 (calcium channel, voltage-dependent, beta 4 subunit)
- Lta (lymphotoxin A)
- Cacnb3 (calcium channel, voltage-dependent, beta 3 subunit)
- Gadd45b (growth arrest and DNA-damage-inducible 45 beta)
- CCL13
- Il34 (interleukin 34)
- Ahnak (AHNAK nucleoprotein)
- Il21r (interleukin 21 receptor)
- Il4 (interleukin 4)
- Tnf (tumor necrosis factor)
- Plcg2 (phospholipase C, gamma 2)
- Rftn1 (raftlin lipid raft linker 1)
- Il27ra (interleukin 27 receptor, alpha)
- Cd7 (CD7 antigen)
- HLA-G
- Nfatc2ip (nuclear factor of activated T cells, cytoplasmic, calcineurin dependent 2 interacting protein)
- Hcst (hematopoietic cell signal transducer)
- Spp1 (secreted phosphoprotein 1)
- Dhx58 (DExH-box helicase 58)
- Ifng (interferon gamma)
- Cxcl16 (C-X-C motif chemokine ligand 16)
- Apoe (apolipoprotein E)
- Bhlhe41 (basic helix-loop-helix family, member e41)
- Tlr9 (toll-like receptor 9)
- Mir155 (microRNA 155)
- Nlrp10 (NLR family, pyrin domain containing 10)
- Tnfsf11 (tumor necrosis factor (ligand) superfamily, member 11)
- Retnlb (resistin like beta)
- Havcr2 (hepatitis A virus cellular receptor 2)
- Stat4 (signal transducer and activator of transcription 4)
- Tnfrsf14 (tumor necrosis factor receptor superfamily, member 14 (herpesvirus entry mediator))
- Fcer1g (Fc receptor, IgE, high affinity I, gamma polypeptide)
- Pou2af1 (POU domain, class 2, associating factor 1)
- Prkcq (protein kinase C, theta)
- Dusp4 (dual specificity phosphatase 4)
- Il18 (interleukin 18)
- Pigr (polymeric immunoglobulin receptor)
- Nfatc1 (nuclear factor of activated T cells, cytoplasmic, calcineurin dependent 1)
- Pik3cg (phosphatidylinositol-4,5-bisphosphate 3-kinase catalytic subunit gamma)
- Il2rg (interleukin 2 receptor, gamma chain)
- Sh2d1a (SH2 domain containing 1A)
- Mapk14 (mitogen-activated protein kinase 14)
- Orai1 (ORAI calcium release-activated calcium modulator 1)
- Tnfrsf9 (tumor necrosis factor receptor superfamily, member 9)
- Il12b (interleukin 12b)
- Gadd45g (growth arrest and DNA-damage-inducible 45 gamma)
- Fads1 (fatty acid desaturase 1)
- Tespa1 (thymocyte expressed, positive selection associated 1)
- Il15 (interleukin 15)
- Prf1 (perforin 1 (pore forming protein))
- Foxn1 (forkhead box N1)
- Cadm1 (cell adhesion molecule 1)
- Erap1 (endoplasmic reticulum aminopeptidase 1)
- Tbx21 (T-box 21)
- Cd1d1 (CD1d1 antigen)
- Psmb10 (proteasome (prosome, macropain) subunit, beta type 10)
- Hsp90aa1 (heat shock protein 90, alpha (cytosolic), class A member 1)
- Il1b (interleukin 1 beta)
- Ccl5 (C-C motif chemokine ligand 5)
- Map3k4 (mitogen-activated protein kinase kinase kinase 4)
- CMAHP
- Cd74 (CD74 antigen (invariant polypeptide of major histocompatibility complex, class II antigen-associated))
- Tyrobp (TYRO protein tyrosine kinase binding protein)
- Btla (B and T lymphocyte associated)
- Myd88 (myeloid differentiation primary response gene 88)
- Npy1r (neuropeptide Y receptor Y1)
- Ifnar2 (interferon (alpha and beta) receptor 2)
- Nfatc2 (nuclear factor of activated T cells, cytoplasmic, calcineurin dependent 2)
- Rnf19b (ring finger protein 19B)
- Prkd2 (protein kinase D2)
- Clec4n (C-type lectin domain family 4, member n)
- Stat1 (signal transducer and activator of transcription 1)
- Il23a (interleukin 23, alpha subunit p19)
- Flt3 (FMS-like tyrosine kinase 3)
- Il18bp (interleukin 18 binding protein)
- Il18r1 (interleukin 18 receptor 1)
- Xcr1 (chemokine (C motif) receptor 1)
- Nfil3 (nuclear factor, interleukin 3, regulated)
- Lcp2 (lymphocyte cytosolic protein 2)
- Bcl3 (B cell leukemia/lymphoma 3)
- Hrh1 (histamine receptor H1)
- Ccr2 (C-C motif chemokine receptor 2)
- Il12rb1 (interleukin 12 receptor, beta 1)
- Itgax (integrin alpha X)
- Pycard (PYD and CARD domain containing)
- Mmp9 (matrix metallopeptidase 9)
- Lig4 (ligase IV, DNA, ATP-dependent)
- IGHA1
- Il13 (interleukin 13)
- Jak3 (Janus kinase 3)
- Cxcl10 (C-X-C motif chemokine ligand 10)
- Il6 (interleukin 6)
- Hdac11 (histone deacetylase 11)
- Clec4f (C-type lectin domain family 4, member f)
- Trpm2 (transient receptor potential cation channel, subfamily M, member 2)
- Vav1 (vav guanine nucleotide exchange factor 1)
- Mapkapk2 (MAP kinase-activated protein kinase 2)
- Thbs1 (thrombospondin 1)
- Ppp3ca (protein phosphatase 3, catalytic subunit, alpha isoform)
- Map4k3 (mitogen-activated protein kinase kinase kinase kinase 3)

Gene set: Decreased Interferon-Gamma Secretion MP:0008567
